ARRDC3 (Homo sapiens): relations recorded in MSigDB transcription factor motif sets

ARRDC3 has its expression controlled by ARNT; ATF2; CDC5L; CEBPA; CEBPB; CEBPD; FOXO4; HIF1A; HLF; HNF1A; IRF7; LEF1; LMO2; MAFG; MAX; MECOM; MEF2A; MYC; MYCN; MYOD1; NFE2L1; NFIL3; NRF1; ONECUT1; PAX4.
ARRDC3 has its expression controlled by POU3F1; STAT4; STAT5A; STAT6; TAL1; TCF3; TEF; ZEB1.